Set: MP:0001588 abnormal hemoglobin
Species: Mus musculus
Database: Enrichr library MGI Mammalian Phenotype 2017
Set type: genes associated with a phenotype

Genes (15):
- Abcb10 (ATP-binding cassette, sub-family B member 10)
- Ahsp (alpha hemoglobin stabilizing protein)
- Ercc2 (excision repair cross-complementing rodent repair deficiency, complementation group 2)
- Fcer1g (Fc receptor, IgE, high affinity I, gamma polypeptide)
- Hba (hemoglobin alpha chain complex)
- Hba-a1 (hemoglobin alpha, adult chain 1)
- Hba-x (hemoglobin X, alpha-like embryonic chain in Hba complex)
- Hbb (hemoglobin beta chain complex)
- Hbb-b1 (hemoglobin, beta adult major chain)
- Nprl3 (nitrogen permease regulator-like 3)
- Nr2c1 (nuclear receptor subfamily 2, group C, member 1)
- Nr2c2 (nuclear receptor subfamily 2, group C, member 2)
- Pim1 (Pim1, proto-oncogene, serine/threonine kinase)
- Slc4a1 (solute carrier family 4 (anion exchanger), member 1)
- Tmem14c (transmembrane protein 14C)
